IL-23 signaling
Homo sapiens, INOH, ConsensusPathDB

Genes (6):
- IL12B (interleukin 12B)
- IL12RB1 (interleukin 12 receptor subunit beta 1)
- JAK2 (Janus kinase 2)
- STAT3 (signal transducer and activator of transcription 3)
- STAT4 (signal transducer and activator of transcription 4)
- TYK2 (tyrosine kinase 2)
